TBX19 (T-box transcription factor 19)
Homo sapiens, DoRothEA, low-confidence levels D and E

Confidence scale: A (highest, curated) to E (lowest, predicted from motifs or co-expression)

Confidence E, positive mode of regulation (774):
PSMC1, LRRC59, KIAA1210, PGAM1, JMJD6, POLR1F, GCSH, CLK1, FAM193B, ECE1, SELENOT, BEND3, XRN2, BDH1, TRMT2B, DLAT, FOXP1, MTCH2, CLEC2B, VASH2, MINK1, GTF2F2, TMEM63A, XRCC6, RABL2A,
TFB2M, TNK2, PRSS50, PSMD7, PHB1, PLCZ1, ASB3, DDX28, ANKRD13D, OR10W1, MAPKAP1, PYHIN1, ARFGEF2, FYB1, CYP4F11, UTP3, GSDMB, PSME3, STOML2, LUC7L, MRPS28, GABBR1, GHITM, MAP2K7, EZH1,
CBLN3, C17orf67, ZNF248, AKT2, BANP, TCTN2, KIF18B, ZNF568, SRGAP2C, GNRH1, RTCB, TDRP, CDKN1B, DIP2A, GRAMD2B, CCDC14, E2F5, SMIM12, KCTD13, TMEM236, PREP, ABCF1, FOXA2, GPR108, S100A13,
ELOVL7, SFPQ, VDAC2, SAFB, RCC2, RBM5, EFHC1, OSBP, ARHGEF1, OTUD3, UFSP1, DRD4, HAP1, ACD, LYSMD3, MRPL58, ARHGAP17, ABHD10, TRANK1, ST3GAL5, RASA2, PKNOX2, SPACDR, EIF5, TMEM200B,
LMO7, DZIP3, STK38, NARF, INPPL1, MRTO4, IRF4, ZNF48, ROBO3, THOC1, DLGAP4, HSD17B7, LTBP3, NOP14, POMGNT1, AKAP1, ADGRD1, AKAP8L, GPATCH4, ZNF550, GDPD5, MCCC2, NECAP2, IL1B, INPP5D,
RBM33, MRPS35, ONECUT3, OR10G4, P2RX7, MRPL15, CLDN15, RASSF3, EEF1AKMT3, BANF2, CT55, HSPA4, ACSM2A, CRMP1, SPDYA, PLEKHG5, LRSAM1, FAM185A, C6orf47, KCNIP2, ZNF343, THBS3, DOCK9, ZBTB25, STX4,
NARS1, SEMA3D, SLC16A4, SLC25A33, PHF11, NAXD, SPATS2, FXYD2, SRGAP2B, MUS81, SGMS1, TEX29, DIS3L2, GATAD2B, PCNX2, SIDT1, SLC9A4, CFAP97, MTUS2, CDK11A, EGF, CAPN3, ZNF630, PUF60, RGS3,
PAGR1, KMT2A, CCDC17, CHKB, CLTC, MIB2, CRTC2, ST13, DLG4, NF1, ADAMTS10, BTN3A3, SLC26A4, MINDY4, PPM1M, AASS, MORC3, PLEKHH2, TMEM185B, LEMD2, SRGAP2, BST1, ABCC9, CDK5RAP3, TRMT6,
AHSA2P, PAK1IP1, AGAP3, RBM12, TREML2, RASA4B, TESK2, LRP2BP, USP35, FBXO44, PSMD14, CDK18, MFF, MFN2, KSR1, UBR4, PPEF2, ATG4B, CD59, ABCF2, SLC26A11, KAT2A, GAB3, OSBP2, CACNB3,
FLT3LG, SNX33, FBXO17, SPDL1, GAS6, NUSAP1, ZNF692, CCDC43, MSS51, MRPS16, AGTR1, PIK3CD, SLAMF1, CALCOCO1, OR4B1, MROH6, DDX1, CCNG2, PLXNA3, RFTN2, C8orf48, HYPK, ABCB11, PARD3, SHFL,
FGF17, FMNL3, TUBB6, RARA, MEX3B, SFT2D2, KIAA1671, LANCL2, SART3, ZFAND2B, ZFP90, DNAH5, ZFTRAF1, FBXO42, GSAP, CIMAP1C, ACAT1, LMBR1L, STRAP, MYO5C, APOA1, PRSS45P, GIGYF2, ANKS3, BRCA1,
SDC2, WWC1, SDHB, CNTROB, HLA-F, KANSL1, NUFIP1, POLM, ATP1A1, ATG16L2, YPEL3, ATXN3, TGFBI, RHD, TMEM221, AFG3L2, SARNP, DONSON, TIMM23, PPM1G, PCDH15, LYST, TCIRG1, IL20RA, FAAH2,
YPEL4, KATNBL1, PSMC2, CASP7, IL23R, GRAMD4, PCED1B, CCR3, SLC15A5, KMT5C, SGPP2, ZBED11, TIAM2, POP4, ALG13, CENPT, ZNF91, BEND6, ZNF346, PLD2, TUBB4B, CLEC2D, PER2, TOP6BL, STARD3,
DGKA, N4BP2L1, CNNM1, DDB2, POP1, ACSM2B, TRO, FKBP1B, RABL2B, SFI1, ZNF83, ZMYM3, FASTKD5, ANKZF1, CHRD, UBE3C, ACTR10, ZNF302, STX16, EIF2S1, VSIG1, ADAM33, STAT6, RASL10B, SIRAL2,
NECAB2, CCDC146, SLC20A2, PROCA1, CATSPERH, ANKRD23, NDUFB9, TSHZ2, LRRC37A3, NDUFA9, TUBG2, BECN1, METTL22, TMEM91, SACS, WDR59, ABCA10, ESRRG, IKBKB, CCDC120, CLK3, EPG5, SLC6A2, BNC2, KRTAP2-1,
OSBPL7, OR10R2, RBM6, MED15, GZMK, LPCAT3, SLCO5A1, CLEC1A, ZFAND2A, NCOA4, NAPB, PLXDC2, OR2B6, NAALAD2, PNISR, HSD17B13, BTN2A2, VPS18, LSM11, RASA4, PRMT5, MYO5A, TMEM71, C1QBP, PPFIBP2,
TARS1, OGFR, PRRT2, SLC6A16, NDUFA6, MAP3K12, PLAA, HMBOX1, FAT3, NOX4, CCDC47, PSMD1, CBFA2T2, DNTTIP2, SAXO4, HBQ1, VSX2, TNFRSF8, PRKAG1, ANKRD28, EMC3, CNOT10, VAT1, PRPSAP1, HVCN1,
ZNF506, TULP3, UQCRFS1, TMEM97, MAST2, SLC45A2, E2F8, GFM1, RASGRF2, ENO2, CDK10, NIP7, PLCG1, CCDC88B, RNF217, ANTXRL, SMG9, SPATA18, SNHG28, CERS2, MBL2, PSMC4, TM4SF20, GPR132, LY86,
SLC23A3, DLD, TAFAZZIN, MOV10, RNF17, PON3, PURG, RAN, TRIM38, NDUFS1, PIGW, ABTB1, PRELP, GDPD3, NLRP1, RNASET2, FLCN, FBXL20, PDE7A, TSR1, SRPRA, PARP16, CCNP, OLFM4, PIWIL4,
NPIPA3, RUBCN, URB2, EDA2R, ERCC5, GLG1, KLRK1, GPX6, SRCIN1, THAP3, CARD8, MRPL47, FH, RPS27, WDR27, LPAR6, FAM227B, PSMD2, ACBD5, BGLAP, MDK, GBP2, RNF166, MS4A14, STX1A,
PRSS53, FEN1, TRMT10C, IGIP, CD72, TAS2R19, MICA, FCHSD1, PABPC1L, CPA2, ATL3, PGAM5, NAALADL1, ANXA7, KTI12, RDH16, ECHDC2, AP1G2, ZNF398, PHF21A, FRMPD2, OR5D13, WDR33, ST8SIA1, MRPS17,
TFAP2E, NRBF2, ELMO1, TRAF1, FAM111A, OGDH, TNNT3, OXER1, SHF, CLP1, RSRP1, ZNF519, TUBA1C, FTMT, IKBKE, OR10G8, RAD52, LAYN, HINFP, GRWD1, GABARAPL2, TRNAU1AP, ZNF821, ANXA2R, CIITA,
PDSS1, CPNE1, TMEM67, TOMM5, SLU7, VAMP1, ANKRD10, MMS19, CASTOR3P, MORC4, EPS8L2, ATXN2, COPS7B, RNF220, PLEKHA8, MXRA8, SLC25A28, STAT2, KLC1, PILRB, DHRS1, ARAP1, ARHGEF6, LPCAT4, KLK2,
TNFRSF25, ASIC4, SLC46A3, NUCLEOLIN, OSBPL10, SULF1, GABRB3, DNMT3A, ATXN1, DEPDC1, LST1, SFXN3, SRFBP1, PAICS, INPP4B, TTC39B, FBXO24, EIF4G1, PTRH2, PPP2R2D, KLRD1, CENPS, ATP5F1A, FBLN2, NONO,
NISCH, SLC44A2, DBNL, MACF1, NADSYN1, ELMO2, LSMEM1, VWA5A, NPHP3, JAG2, PAPLN, TXNDC9, DIRC1, ZNF250, MRPS23, NPIPA1, MRNIP, CD247, COP1, HPDL, ZNF711, EBF4, MAPK3, POU6F1, OR5T1,
TIMM17A, TNFRSF14, ANK3, ADCY10, NFATC4, HOXB3, APOBEC3D, TBC1D3B, DNAJB12, TSC22D4, ARHGEF7, RRS1, NSD3, CFI, MICB, ZNF512, ARHGEF10L, WBP11, RPL7L1, MATR3, CDRT4, IRF3, ATP10D, CAPZA3, HYDIN,
OR8H1, PSMB2, SH3GLB2, CEP164, HSPA9, NAA20, KLRC1, CCDC30, NIPAL2, ATP2B4, CYP27A1, PLXDC1, PTPN3, OR6C2, BTBD9, ARGLU1, TVP23C, TAAR2, PDE12, PCSK5, PLIN2, ZNF836, GSK3B, E2F7, MTMR11,
MRPS5, DDX11, TOX3, AIMP2, OR4F15, TEPSIN, EVC2, TIAL1, FAM120B, MRC2, DAZ2, MITD1, CSNK1E, TMCC2, NPC1L1, GAPVD1, FNBP1, GRIP1, CC2D1A, COPS3, EIF3A, CLDN11, MAX, OSTC, CAVIN2,
P2RY1, OSBPL2, ABCD4, MTMR7, ARL6IP4, P3H1, LUC7L3, FAM180A, LCMT2, PRRT1, TM9SF1, OPA3, WDR86, CADM1, EVL, DVL2, SNX27, WHRN, AIFM1, PLSCR4, ZNF775, PNO1, EBNA1BP2, IARS1, COA7,
EMSY, NFRKB, UBIAD1, FGF4, ZNF875, PSME4, TRAPPC2, ABCA7, CCN4, SAA4, ZER1, HCG27, MEF2B, COX10, CTTN, TBX6, MOSPD3, RIOX1, CENPS-CORT, UTP4, TLN2, PRR14, KIF3A, CCL16, PLAGL1,
RREB1, DOLK, PHF1, XRCC3, TTC39C, DKK4, GRIA2, ARID1A, FLNB, MRPL3, LDAF1, ZP4, LRRC37B, GLRX5, TSLIG3A, ETV1, TTLL3, SYCP2, MAST1, VCP, NIT1, DHPS, RASSF1, KIAA0753
